familial erythrocytosis 2
Caenorhabditis elegans, Alliance of Genome Resources disease annotations

A primary polycythemia that has material basis in homozygous or compound heterozygous mutation in the VHL gene (608537) on chromosome 3p25.

Identifier: DOID:0060474
Synonyms: autosomal recessive benign erythrocytosis; Chuvash erythromatosis; Chuvash polycythemia; Chuvash type polycythemia; ECYT2; familial erythrocytosis 2, autosomal recessive
Parent terms: is a autosomal recessive disease; is a primary polycythemia
Evidence codes: IEA electronic annotation

Associated genes (1):
- vhl-1 (von Hippel-Lindau tumor suppressor homolog): implicated via orthology, IEA based on VHL (Hsa), Vhl (Mmu), vhl (Dre)
